compound 58l [PMID: 30843696]
Homo sapiens, Probes & Drugs

Targets (6):
- CYP1A2 (cytochrome P450 family 1 subfamily A member 2): biochemical pActivity 4.3
- CYP2D6 (cytochrome P450 family 2 subfamily D member 6 (gene/pseudogene)): biochemical pActivity 4.3
- P2RY12 (purinergic receptor P2Y12): antagonist; biochemical pActivity 6.53
- CYP2C9 (cytochrome P450 family 2 subfamily C member 9): biochemical pActivity 4.6
- CYP2C19 (cytochrome P450 family 2 subfamily C member 19): biochemical pActivity 4.3
- CYP3A4 (cytochrome P450 family 3 subfamily A member 4): biochemical pActivity 5.88
